NFIX (nuclear factor I X)
Homo sapiens, ChEA3 tissue library, brain

Content: genes co-expressed with the factor in samples of this tissue

Co-expressed genes (300):
MTSS2, CBX7, IQSEC3, MAPK8IP3, THRA, MINK1, SIRPA, SLC8A2, TLE5, TUBB4A, GRIN2C, STX1B, NPTX1, SPOCK2, ATP1B2, TOM1L2, NDRG2, GABRD, PHYHIP, ABTB1, CAMTA2, FAIM2, ARHGAP23, KLC2, CAMKK2,
CNTNAP1, RP5-1187M17.10, CLSTN1, ATP1A1, KCNJ9, ZBTB4, KCNC3, FKBP8, TMEM151B, SYNGR1, KLF9, PIP5K1C, CPLX2, IQSEC2, MEF2D, HCN2, SLC12A5, HR, GNAO1, DLG4, GRK2, WBP2, NRXN2, KNDC1, GAS7,
TNK2, GABBR1, RHOB, SLC6A1, ATN1, DNAJB2, FAM131B, TPPP, PPFIA4, PACSIN1, SLC22A17, ABCA2, MCF2L, SLC6A17, PPP2R5B, EEF1A2, KIFC2, NR1D1, SCN1B, AJM1, CLIP3, SCAMP5, ADAM11, DAB2IP, ATP6V1G2,
CAMK2B, ALDOC, TNXB, SPOCK1, PKD1, TLE2, JPH4, PTK2B, IGSF8, ZBTB47, STXBP1, SLC17A7, NXPH3, NCDN, SH3GL2, MGLL, CDH22, TEF, RNF112, SRCIN1, ARHGEF25, ADORA1, RASGRF1, CLSTN3, ITPKB,
BRSK1, ASPNAT, CTSF, RGS11, GRAMD1B, NDRG4, APBB1, PPP1R9B, RPH3A, COBL, FBXO41, SLC6A7, LYNX1, UNC5A, LMTK1, TPCN1, DNM1, KIAA0513, GPR162, ATP1A3, ITPK1, DMTN, PRRT1, SYN1, MAPK8IP1,
MT-ND2, FAM107A, GRINA, GDI1, CLIP2, KCNC1, AC255361.1, FBXL16, SEMA3G, ITM2B, ENO2, DGKZ, KCNAB2, SEPTIN5, PEA15, NDRG1, JPH3, GOLGA7B, CRTC1, LGI3, AGAP2, IQSEC1, MAP3K10, PDZD4, CEP170B,
NACC2, TMCC2, HID1, CRYAB, MLLT6, SHANK1, NIPAL3, B3GAT1, KIF1A, MAP4, PRNP, JADE2, PRRT2, PSD2, SNPH, PCDHGC3, KCNK1, MICAL2, DIRAS1, CDK18, PPP2R2C, GPRC5B, MAPRE3, BCL6, SUN2,
CHRD, SKI, NEURL1, SPTB, PLCH2, PRKCG, TMEM59L, MAPK8IP2, RUNDC3A, MT-ND4L, RAP1GAP, TNFSF12, GRIN1, SPRYD3, SNCB, NISCH, ZFYVE28, PRKAR1B, GRM4, ANKH, OGDHL, SCN2B, TNS2, ATP2B2, SPTBN2,
AGAP3, NFIC, GNG7, SNAP91, CKMT1B, SLC25A23, PITPNM3, PLEKHM2, SHISA4, PDIA2, CHGB, KCNJ10, KCTD2, TOLLIP, LMTK3, SV2A, YPEL3, ABHD8, CPLX1, MADD, ITM2C, HTR5A, ATP1A2, ARF3, NAPA,
GALNT9, ZER1, ADGRL1, SEPTIN4, PRKCZ, ST6GALNAC6, APLP1, MT-ND3, ACAP3, RAP1GAP2, PLEKHB1, PPP1R16B, DKK3, TTBK1, GIT1, RBFOX3, KIF5A, AHCYL1, BSN, PTGDS, PANX2, RAB3A, ABLIM3, CBLN3, NCS1,
CIC, GABRA6, PI4KA, ATP2A2, RUSC2, CADM4, BCL2L2, TP53INP2, SYP, ARHGEF4, CLU, TMEM63C, NPTXR, FOXO4, ADGRB2, ABLIM1, ZCCHC24, PSD, CACNA1I, GGT7, BEGAIN, SYT7, FXYD1, CADM3, CEND1,
CRY2, CD99L2, SEPTIN8, GAS2L1, ABCC8, CRHR1, PPP3R1, ABCA3, CPE, B4GAT1, RAB11FIP5, CA11, BHLHE41, AGT, WSCD2, ACO2, ATP6V0E2, CAMKK1, SCRT1, DNAJC5, BIN1, SNAP25, ANAPC2, SLC22A31, ADD1
